Organism: Homo sapiens
Source: Enrichr library PFOCR Pathways 2023
Set type: genes read from a pathway figure of a published paper
Resource: https://pfocr.wikipathways.org/

Genes (15):
- ATM (ATM serine/threonine kinase)
- ATR (ATR checkpoint kinase)
- AURKA (aurora kinase A)
- BORA (BORA aurora kinase A activator)
- CDC25B (cell division cycle 25B)
- CDC25C (cell division cycle 25C)
- CHEK1 (checkpoint kinase 1)
- HIPK2 (homeodomain interacting protein kinase 2)
- MDM2 (MDM2 proto-oncogene)
- MDM4 (MDM4 regulator of p53)
- MYT1 (myelin transcription factor 1)
- PPM1D (protein phosphatase, Mg2+/Mn2+ dependent 1D)
- RPRM (reprimo, TP53 dependent G2 arrest mediator homolog)
- TRIP12 (thyroid hormone receptor interactor 12)
- WEE1 (WEE1 G2 checkpoint kinase)

Gene set: PMC6273696 F27
Study: PMC6273696
